Organism: Homo sapiens
Source: Harmonizome
Gene-phenotype associations sourced from curated repositories, GWAS catalogues, animal models and the scientific literature

GLB1, GNS, HGSNAT, NAGLU, SGSH, SOST (Thick Rib)
EDN1, GNAI3, PLCB4 (Cleft Helix; A notched form of the helix of the ear. That is, a defect in the continuity of the helix, which may occur at any point along its length. (Human Phenotype Ontology, HP_0009902))
MAPT (Frontolimbic Dementia)
GAN, PADI3, SKIC2, TCHH, TGM3, TP63 (Pili Canaliculi; Uncombable hair. (Human Phenotype Ontology, HP_0002235))
CPOX, EBP, GLB1, MGME1, TBX22 (Emaciation)
COL1A1, VDR (Dental Calculus)
DDRGK1, IHH (Fibular Overgrowth; Relatively increased growth of the fibula compared to that of the tibia. (Human Phenotype Ontology, HP_0003099))
LOXL1 (Iris Hypoperfusion)
KIF3A, MSX1 (Cleft Palate; An orofacial cleft characterized by a fissure of the soft and/or hard palate, due to faulty fusion of the two plates of the skull that form the hard palate. (Human Disease Ontology, DOID_674))
MFN2 (Foot Pain)
GPR143 (Iris Hyperpigmentation)
TRPM8 (Feeling Cold)
IL6 (Chest Pressure)
LPL (Lpl-Arita Phenotype)
FLNA, MAP3K7, PTCH1, SCARF2 (Long Metacarpals; An abnormally increased length of the metacarpal bones. (Human Phenotype Ontology, HP_0010493))
ACTA2, ACTB (Iris Flocculi)
PLA2G6 (Cerebellar Gliosis)
MT-CO2, PTGS2 (Neurogenic Pain)
SERPING1 (Swallowing Symptoms)
MFRP, PRSS56 (Scleral Thickening)
MAPT (Granulovacuolar Degeneration; Degeneration of hippocampal cells characterized by basophilic granules surrounded by a clear zone in hippocampal neurons. Frequently occurs in Alzheimers disease. (Human Phenotype Ontology, HP_0002528))
ADORA2A, GABRB3, LMX1B, MEIS1 (Secondary Insomnia)
TEK (Placenta Accreta; A placenta disease that is characterized by an abnormally deep attachment of the placenta, through the endometrium and into the myometrium. (Human Disease Ontology, DOID_4744))
COL2A1, FGFR3, INPPL1, PAM16, PCYT1A (Severe Platyspondyly)
BMAL1, PER3, TIMELESS (Late Insomnia)
APOA1, APOA5, CETP, FTO (Childhood Overweight)
BRPF1, FGFR2 (Laryngeal Obstruction)
AGO2, HPD, VSX1, CCN6 (Skin Irritant)
RHAG (Splenomegaly Massive)
AR, CHEK2, HOXB13, MSH5, RNASEL (Prostate Cancer; A male reproductive organ cancer that is located_in the prostate. (Human Disease Ontology, DOID_10283))

Collection: DisGeNET Gene-Phenotype Associations
